N-omega-nitro-L-arginine methyl ester
Homo sapiens, Probes & Drugs

Targets (4):
- NOS3 (nitric oxide synthase 3): inhibitor; biochemical pActivity 5.82; cellular pActivity 5.87
- ALDH1A1 (aldehyde dehydrogenase 1 family member A1): biochemical pActivity 4.35
- NOS2 (nitric oxide synthase 2): biochemical pActivity 4.87; cellular pActivity 5.46
- NOS1 (nitric oxide synthase 1): biochemical pActivity 5.8; cellular pActivity 6.16
